Organism: Homo sapiens
Source: Harmonizome dataset GeneRIF Biological Term Annotations
Set type: biological term
Association: gene-biological term associations from literature-supported statements describing functions of genes
Measurement: association by literature curation

Genes (2093):
E2F7, CRYAA, SPARCL1, IL23R, MAF1, PSAP, RBP4, C1QA, RCAN3, XRCC6, KNG1, NPM1, CADM1, FUT4, JUNB, PRDX4, ADIPOQ, PIWIL2, FCAR, MEN1, RCHY1, MAPK8, XAF1, CCN2, MUC15,
APOBEC3H, RPS19, GATA3, AR, MCL1, GABRA1, TNKS, AFF1, TICAM1, PDIA3, PRTN3, PRG2, PRKAG1, DNAAF10, MYO5B, AGT, UTS2, RAP1GAP, GPX2, ERRFI1, IFNL2, STAT3, CUL1, MIR370, RELA,
RAD50, CELF2, USP4, LMTK2, RING1, MIR140, STAT1, VPS35, UBA7, NOTCH4, MIR497, LOXL2, TET3, CDK5R1, RPA1, HNRNPK, DHCR24, LILRB4, MAP3K20, HMOX1, CAMKK2, SOX7, PRAME, TIGIT, LAMC1,
LIF, UCN3, EIF3G, FABP3, MED23, F2RL1, UGT2B4, ECE1, TERT, FANCL, TRIB3, MXD1, ALDH2, SLC7A11, RGS16, RIPK1, MYD88, GJA8, ATG7, ORMDL3, HUWE1, SOCS3, PRKCD, KLF11, MIR148A,
AKAP8, CDK7, CD36, RGS3, ARHGEF1, MICA, IL18, IL6ST, ARFIP1, LIMA1, RRM2B, CARD10, HIRA, BMP4, LIPG, PLAU, ARHGDIB, MME, WWOX, TFPI, IL1B, HLA-DOB, SMARCB1, TNFRSF1A, TAPBP,
CMTM5, CDC25B, IL1RN, SOCS2, SPINK7, NEDD4, KLK3, SEC62, PSME3, TJP2, CD163, SERTAD1, ARR3, MUC3A, UCP1, SYK, SIGIRR, MST1, TRAF2, SYNE2, PPRC1, RBP2, DKK1, PPP1R15A, IGF1R,
CREB1, LOC728931, ROBO3, ERBB3, HSD11B1, EGFR, APOC3, STS, KRT6A, TP53INP1, VAMP7, SRY, PRUNE2, IL17RA, ATL1, LANCL1, FAP, BCL11B, TLR8, TIRAP, PLAT, RBMS3, APOA1, SGK1, HBEGF,
STEAP4, DIXDC1, ANKRD27, COL1A1, CCL26, BDNF, STK24, ADAM15, TRIM40, SIRT3, ADAMTS13, GAS1, MIR221, VDR, CASP9, BCL2L2, ST18, SLC5A7, KCNH2, RBM5, GFI1, SOS1, ESRRA, MIR34A, SOX9,
IL17RB, SEC63, RRAD, F5, PAK2, COL18A1, MCM7, FCER2, FOXO3, STUB1, GTF3C1, SIRT1, MIR34B, WNK1, TIMP1, IL6R, PNPLA3, MAP3K5, EZH2, PDCD6IP, MIR124-2, YBX3, GPC3, PDGFRB, HBA1,
SLC9A5, ANXA1, CCL5, ABCC11, ESR1, OSGIN1, SNAP23, PRKCI, DSCAM, MAP1LC3B, KCND3, DDI2, MGMT, CCAR2, MIR29A, NEU1, NKX2-5, GJA1, SLC2A4, MIR361, TSPAN1, GORASP1, SLCO2B1, CDC73, MPRIP,
DLC1, ARL16, H3-3A, TTR, USP2, ANXA5, MKNK1, KAT2B, RPS14, GPS2, ERG, CXCR3, KL, RORA, ZFP36, CDKN1C, ITGAV, TNFRSF11A, TPPP, SOCS1, C4B, PPP2CA, NFKB1, LCN2, PSG5,
LEP, STK11, ORC2, MIR338, KIF11, MIR223, MIR16-1, COL3A1, CABIN1, EDN2, BIK, PTPN1, SLC27A1, YWHAZ, AHR, HLA-DQA1, TEC, OLFM4, NQO1, PPARGC1A, PPP2R2D, IFNB1, RACGAP1, MOV10, PSEN1,
SP1, ULK1, RUNX2, PPY, TYR, HSPB8, GFER, BCL2, DNA2, TRAK1, PLK2, GCLC, SYNJ2BP, ADAMTS9, AP2A2, CPSF6, ADRA1A, IL2, CMIP, THOC1, F2RL3, MIR146A, RHEB, SESN2, PCDH9,
MIR219A1, AKT2, NBN, EEA1, TDP2, DST, ITGB1, DICER1, VAPA, CARD19, SCN9A, BTLA, CFH, PRKAA2, CARHSP1, SEMA3E, TOLLIP, PLD1, APOB, BANF1, ZNF383, NUDCD3, MMP13, CDKN2A, AKAP1,
FGG, BATF, TWIST1, CDC25A, MMRN1, IL7, IRF8, ST13, ORC1, PAX7, ARF1, MIR150, TTF1, SUSD4, PIK3CG, MIR200C, DLGAP5, PGF, GZMM, GMPR, P2RY1, ABCC6, ZNF446, MAPT, MMP10,
NUTM1, MIR7-3, GC, PLN, VCPIP1, HTR1B, TP73, MAP3K10, AGTR1, UHRF1, BCL6B, TOP2A, F8, ESRRG, MAPK1, EIF2AK3, FSTL1, MIR96, IL24, SCNN1B, MIR142, GH1, MIR181B1, MIR200A, SMAD3,
CLCN1, GLIPR1, TAB1, CD93, PAK5, CTNNBIP1, SUMO1, VTN, NR0B1, PRKCZ, RAC1, YWHAQ, FES, CHI3L1, ICAM1, RARS1, SAMHD1, COL17A1, EIF4E2, BIRC7, CAV1, VIM, EGR1, ITM2B, RLN2,
NOD1, PABPC1, S100A9, GRK4, LRP6, COL25A1, NDEL1, SRSF4, MIR125A, EDIL3, SERPINF1, MAP3K11, GNG2, PTH, MIR193A, EPHB4, HDAC5, ITLN1, ANGPTL4, CPD, MIR128-2, IFI27, PCGF6, FGF21, SOD3,
SRD5A1, DEFA1, SFRP1, PTN, MIF, ANGPT4, ITGAM, EIF4G1, CLCN2, PAK1, PDCD1LG2, FBXW7, ADAMTS1, TSC1, CD47, PTGR2, TFAP2B, GKN1, RHOQ, MIR518B, GSPT1, RUNX1, CPAP, GJA4, RORC,
CCND3, PGRMC2, MIR212, ERO1A, PSMC4, TFRC, MIR584, MIR205, MIR296, NAT2, CHRNA3, PPARA, ITSN1, KCNN4, PPM1A, CD209, SYVN1, SFTPC, RAG2, TNFRSF6B, SEMA3G, IDE, CDKN1B, MCM3, ARHGDIA,
HIF1A, NUMB, KPNA1, DEFB103B, TYMP, MFGE8, MMP9, MIR505, SLFN11, MIR10B, PANX1, PEBP4, MATK, SEMA3A, ADIPOR1, DCN, ARID3A, EMD, PPP1CA, DRD2, NCOA1, H4C16, WNK4, ATP5F1B, MPIG6B,
CASP3, SMARCC1, HNF4A, IL11RA, ATP2A3, CRHR1, SUGT1, HBP1, STXBP5, MIR885, DUS2, EPHA2, NR1H2, TAF15, HDGF, SERPING1, GDF2, FGFR4, MIR152, SLIT3, MYCBP, SCG2, AKAP6, DFFB, HGF,
FPR1, ADAM9, TXNIP, FLI1, SELE, IL17A, TSG101, VCP, PARP1, CHEK2, ST3GAL5, BAX, MIR486-2, FOS, PTRH2, AIFM1, SDCBP, NTRK2, ANG, ID1, FOXO1, GLUD1, MAPKAPK2, NF1, IER3,
MIR874, AREG, TRAF3, CACNA1C, UXT, MIR383, OLR1, YES1, KAT5, ROBO4, TCL1A, CDH2, CCN4, RRM1, FOXA2, GREM1, PRKCQ, OLA1, MCM4, SREBF2, EMILIN1, MTSS1, GCNT1, KCNE1, UBASH3A,
TP53BP1, NCR2, PPP5C, ELF5, DCDC2, ZC3H10, AKAP13, CIITA, PPP3R1, ZBTB7A, FGB, CSF2, LOX, ATF3, MIR122, UNC119, P2RX7, TCEA1, MIR433, MIR203A, HAVCR1, HTT, SMAD9, BRD7, HRAS,
FCGR2B, CDX2, MAP2, TBK1, MST1R, MIRLET7G, ETS1, MIR27A, MIR182, NDRG2, DDX24, PINK1, PHACTR4, CALD1, CSF3, STC2, PI3, MCM3AP, ENG, TXNRD1, SNAI2, MYL12B, PTTG1, CDK6, APOE,
MIR106A, TIA1, RNF2, MAT2A, CBL, RARB, MIR339, RHOA, GPX1, TRIM22, TRPM7, UCP2, HSPB1, MIA, MAPK7, CPB2, RRM2, ZFPM1, MILR1, FBXO11, COPS2, EIPR1, MIR200B, PROX1, CXCL16,
ANGPT2, PTK2B, TP63, GBF1, CD82, NKX3-1, PTPRJ, SERPINF2, MAPK3, FOSL1, MTA2, MAP3K7, CANT1, G6PC1, SDC2, PPIA, CD74, MLXIPL, IL21, EMILIN2, NRAS, HIPK2, AURKA, ITM2A, FGFR3,
NRIP1, NEDD8, LGALS9, PTPN11, NAMPT, FUT5, FOXA3, CXCL1, UBE2I, CIT, CD4, SCRIB, SLC12A2, FBP1, SKP2, FHL2, WIF1, HLA-DOA, INHBA, SPRED2, LYN, UCHL1, ZBTB7B, CD55, BMP10,
FZD4, SERPINE1, CDC6, ADORA2B, F2, NRP2, HLA-E, PI4K2A, TMBIM6, AGTR2, AMER2, POU5F1, TRPM5, EGF, LHB, APEX1, HLA-G, PITX2, DISC1, PCNA, VIP, MIR33A, SST, CEP20, RCC1,
TMPRSS6, SYMPK, CDT1, OPTC, YY1, MDM2, IL11, LMO4, MIR409, GSN, E4F1, KLF4, ASIC2, RTN4R, SSTR2, MAP2K4, CMTM3, ATP2B4, IKZF1, RNF216, AGO2, G3BP1, LCOR, SCNN1G, RUSC1,
NOS2, CAT, SLCO1B1, EIF2S1, ITGA4, MIR495, PPIE, HDAC6, MAPK13, DDIT4, BAZ1B, NSUN2, SULF1, EDN1, IFNA1, FASLG, MIR133A1, GRB10, SEPSECS, TXNL1, AQP5, NCF1B, MIR210, TBC1D25, ATXN7,
ING1, NCOR1, PRDX3, CCNA2, PTPN6, EIF2AK2, TGFBR2, CREB3, SERPINA12, EGLN3, PPP1R1B, LTA4H, TFAP2C, ARRB2, TBC1D10C, MIR22, SLC18A2, CDK9, BBC3, HRG, CDK5, RIGI, CR1, STN1, SYTL1,
CKAP4, CSNK2A1, LAMA4, IAPP, WNT1, BCL6, SRSF2, MIR7-1, ADRA1D, PF4, KDM5B, SRC, PREX1, SOX17, CSF1R, CNN1, CCDC106, NFKBIA, NCAM1, STC1, TP53AIP1, BCL10, MIR574, TNFRSF4, HOXD13,
SP3, PTP4A3, RAF1, LILRB2, CTSD, TSC22D3, DCC, MIR30A, UGT2B17, CXCR2, ABCB11, AKT1S1, SERINC3, MYOCD, ATP5IF1, TIMP3, FSHR, BLM, PEBP1, GRM1, ENTPD1, CHUK, HDAC3, DACH1, HSPA1A,
NOS3, SSTR3, PMM2, LINGO1, PON1, ZMYM4, ITK, SPON1, SLN, ATP1A1, ARB2A, TYRP1, EPHB2, IDO1, IGFBP1, FASN, IL20, MOB2, FURIN, KLF5, GNB1, NOTCH1, MIR365A, KLF17, LRP5,
ENOX2, MIR137, TRAF6, EIF3I, KDM4A, CSMD1, IKBKB, OPA1, CYP1B1, MTHFR, CSTB, PPM1D, NEDD9, TNFRSF11B, KAT8, ELAVL1, ALDH1A1, CAMP, MYH9, TUT1, MIR181C, IFIT1, EID2B, NOD2, RPRD1A,
FIP1L1, ZBTB16, CYTH2, IRAK3, PCBP1, SRF, PSMA7, PAN3, USF1, CD14, ESR2, SNAI1, BAK1, PNPLA2, BID, ADRB3, NUCLEOLIN, PAPPA, ABCC10, SERPINB7, AGER, CTSL, XPO1, MIEF1, NEFL,
ENPP2, RAB27A, OTUB1, PLAA, PTGER3, MIR128-1, PRKG1, TSPO, IRF1, LGALS3, CRHR2, EIF4E, ROR2, BRCA1, PRKACA, FOXL2, KRAS, ELK1, FN1, CEP76, BNIP3, KLF6, LTF, IKZF3, ADAM10,
AKR1C3, RSAD2, GIPC1, NT5C1A, ABHD5, IL1R1, COMMD1, FAS, VDAC1, NFKB2, MIR493, RNU1-4, CCR6, TKTL1, SERPINB5, IFIT2, CLU, DNMT1, TRIM28, CLIC1, CD83, BCL2L1, CSK, MAD2L1, EIF3E,
CD24, TLR4, RPS6KB1, ZNF12, CCL7, SYCP3, LHCGR, MTOR, PIK3R3, E2F2, LMTK3, MNT, MCM5, RPL19, AMBRA1, AXL, EPAS1, PPP1R10, CREG1, PTH1R, SNCAIP, ITPR1, ITGA2, TOP1, CPT1A,
LGALS1, RPS6KA1, SEMA3D, PKD1, AMH, VEGFA, HAMP, CRBN, RPS2, SMN2, STAT6, HSPBP1, UNC5C, BPIFA1, IL22RA1, PTPN2, GADD45A, WRN, FRAT2, GIP, SGO1, MIR939, ELF3, TTC5, SOD1,
TRPV1, XIAP, PI4KA, ORAI1, IGFBP3, CASP6, JAK1, RND3, BSG, NME1, TLR9, PTHLH, ZNRF3, ANXA6, GBP1, TEK, POSTN, CST3, KCNQ5, SLIT2, DNAJC3, TPTE2, CCR7, MVP, CD81,
IFNG, TNFRSF14, DCTN1, BIRC3, RICTOR, MSX2, DCT, IFI35, PRMT1, ADARB1, DLL1, ANGPTL1, VIPR1, THBD, DESI2, CD38, PPP1R14B, MYLK, IGF1, PDK1, FLT4, CAMK1, KCNA5, SSX1, IL27RA,
PAK4, BMP7, HES1, ZEB1, ABCC1, MYC, XBP1, PYDC2, TNFSF11, PROS1, PTPRZ1, P2RY2, NDUFA13, CTIF, MIR181D, MAVS, IRF2, PROM2, MIR206, DEFA3, PROC, SNAP25, CAMK2G, GSK3B, EXOC3L2,
TNFSF13B, TIAM1, AMER1, FGD5, FBXO5, PTGES2, G0S2, MMP2, EHF, WWTR1, TEAD1, SH2B3, LPIN1, KLF10, CDKN1A, KCNJ2, SP100, POU2F2, LIN54, SIM2, SRGN, HDAC7, EPB41L3, EEF1A1, NMI,
SCGB1A1, SLC9A1, TBP, IL27, PHB1, IL22, CDH11, RECQL5, MIR124-3, MIIP, HNRNPU, CBX7, ROCK1, IRF7, CFHR2, ENO2, CCN1, HSPA4, PCBP2, MIR378A, HMGB1, MIR185, TCHP, KCNQ1, PTEN,
UCN2, SH3RF1, IL12A, PRKDC, GSTP1, SOD2, CCKAR, DKK2, KAT7, TLR2, HERC5, CUX1, ANGPT1, TOB1, ST14, HAS2, SSTR5, LRP1, PXN, NFATC1, NOX1, NR0B2, POLR1H, VASH1, EP300,
LAIR1, SOX2, RET, CUL5, HPSE, GPBAR1, IGF2BP1, NUDC, LRRC4, NCK1, ERBB4, REL, IL15, RB1, RANBP9, MIR130A, CFB, NT5E, BRD4, PRKCA, BST2, APOA2, ABCB1, ADRA1B, SKI,
TNFAIP6, E2F1, SMARCA4, CHMP3, CHFR, ABCG1, PTGDR2, MIR7-2, ILF3, PA2G4, SSTR4, RAP1GAP2, HNRNPA2B1, PCSK6, TRH, CTSB, SRSF6, SERPINB4, GP1BA, PTK6, STARD13, ITGA5, IFIH1, CUL4A, PTGER2,
MIR133B, CITED2, MYO15A, UBR5, TARBP2, GPR143, MIR503, NEWENTRY, TEN1, SHARPIN, CHAF1A, ZFYVE9, TFEB, CYP1A2, CD40LG, MISO1, RBL1, IRF6, MIR302A, DND1, SERPINA4, HJV, IFRD1, CRMP1, TPO,
OLIG2, IGH, ZBTB35, TGFB2, PLCG1, MIR141, SUFU, ARHGEF6, SPG7, AZIN1, ERCC2, DAPK1, FZD1, WNT5A, F10, MIR202, HGS, PLA2G7, SRA1, SUPT20H, NKX2-1, ADRB1, L1CAM, IFNA2, F2R,
MIR139, SECISBP2L, TBX5, CXCL14, RUVBL2, SFTPD, DDIT3, TNF, JDP2, MIR181A1, C1D, RPL11, USP18, RIPK2, SMAD1, BRAF, DYRK1A, RAB23, FFAR4, NFE2L2, BIRC6, CX3CL1, CD274, SYT1, CYP26B1,
PAEP, SLC9A8, MAP2K5, CTC1, DUSP6, SLC2A1, VEGFB, JAK2, EGLN1, NR2F2, SIRT4, PLXNB1, MAP2K1, SMAD5, CDC42, UGT2B7, PML, SMAD6, ALOX15B, ASIC3, DDX21, BCL2A1, RANBP2, TBX21, THBS2,
SS18L1, ZC3HAV1, NR1H3, CRTC2, EIF2A, LAX1, RELB, EZR, GRP, CRIP2, NLRP10, SSBP2, CLDN7, KDM1A, MIR429, NUMA1, AKAP5, PLK1, MIR138-1, IL32, ACVR1C, RAP1B, PKD2, PGR, COX6A1,
ANGPTL3, RUNX3, MNX1, MIR132, MMP14, PARK7, CTLA4, SRCIN1, WNT4, MUC1, SSTR1, MIR126, FOXO4, BCAR1, NFATC2, SFTPA1, SELENOP, KCNA3, SF3B4, TADA3, TFDP3, TCF20, GATA6, HSP90AB1, STATH,
PRMT2, RLBP1, ADM, NEDD4L, TAC1, SLC6A4, IL36RN, FUT1, CXCL9, APOH, PTBP1, APCS, TNFRSF10B, PDGFC, ACVR1, RGS17, NLRP3, MIR194-1, SPIB, NTN1, NTRK1, IL10, TRPV3, EMP1, VEGFC,
CBS, TMSB4X, VWF, SLC31A1, MIR145, STIM1, CEBPD, PICK1, NRG1, SLC23A2, SLC1A5, MAP2K6, RPS3, TMEM14A, AFAP1, ABL1, GRB7, MBP, KMT2A, BMP2, CD164, DNM1L, CYP19A1, CLEC5A, HIF3A,
PDGFB, JUND, TNNI2, YBX1, MIR196B, MIR26A1, MPP3, FFAR3, CSF1, AGO3, ING4, OXT, SNCA, RGS9, MIR124-1, KRT18, GMDS, PLA2G2A, FCN3, UBASH3B, KCNE3, PTK2, HMG20A, PIK3R1, LTB4R,
MAPK14, SCUBE2, STK38, PPP2R2B, WNT3A, SPAG8, MSRB1, IRS1, EWSR1, RBBP7, ITCH, MIR381, TRIP6, PLP1, CASP14, CCNK, CDH1, XRCC2, C4BPA, MMP11, CHI3L2, CFLAR, MAP3K9, RNF7, DIRAS3,
INPP5D, CACNA1D, CCL20, RXRA, BMPR1A, DOK3, NCKIPSD, WDR5, SLC12A3, ACVRL1, SNX27, PHLDA2, CCNG2, CHRNA5, ONECUT2, HIGD1A, RPE65, TIGAR, ACAN, IFNL1, PLD2, PROCR, ACSL3, ZFPM2, TXN,
ODC1, PSMD10, GLP1R, HERC1, CYP1A1, EPHB6, ARFIP2, TP53, MIR21, RHOC, CIP2A, DPP4, UBE3A, GAB2, ACKR3, A2M, CTPS1, PKN1, ARL2BP, GZMB, HLA-B, BAMBI, GNL3, NLRP12, PIN1,
CD59, AMFR, MIR181A2, CRP, HDAC1, SHC3, MX2, APOA4, RAD51, POLR2A, MIR10A, CXCL6, OPTN, RPS6, TIMP2, THRA, SPP1, MGAT5, PTGS2, DUSP1, CDKN3, TRAF4, ABCC2, KCNA4, PAX3,
RPS6KA5, FGL1, ONECUT1, IKBKG, ACTC1, CTNNB1, KATNA1, BTG1, VCAM1, NAB2, TNFRSF13B, CASP8, BGN, TRO, EPO, IGSF8, RGN, FOXP3, MEF2C, FGFR2, NECTIN2, MIR486-1, MEG3, CXCR4, KIT,
TAP2, WT1, CRIPTO, CCK, RHOBTB3, OPRM1, GLI1, TRIM25, ASPN, CASP4, PIK3R2, ZIC1, RPS27A, SEMA3F, OGG1, OTX1, CFTR, LRIG1, NOS1, ATP6V0C, RNF20, PDGFRA, CYP11A1, NODAL, PIK3CA,
RGS19, MTTP, TNFSF10, PTPRC, USP9X, ITGA6, SDC1, SSB, MIR625, PKLR, SELPLG, MFN2, USP10, NF2, ITGA1, BCAT2, PECAM1, SOST, DNAJB4, MIR199A1, BACH1, ATR, MBL2, GHRL, CBY1,
THBS1, PDK2, PTGES3, ALPI, TAP1, GLI2, CNR2, BCR, PI4KB, ANXA2, PDX1, PCGF2, LYZ, CLEC1B, SRPK3, MX1, SAT1, ZNF394, TSC22D1, NPY, MICB, HPBP, NPC1L1, STAT5B, MMP1,
BTG2, NGF, TNFSF15, SIKE1, GP6, ARHGEF2, LMNA, TNFSF9, KCNJ1, MEOX2, C5AR1, TLE5, KIF23, IL12B, NOX4, STAT2, TGM2, RASA1, ATF2, HDAC4, BUB1, CUL4B, ESPL1, BRAP, HSF1,
HMGA2, SPRY2, HOXA9, RAP1A, ALB, CRH, VDAC2, LZTS2, IL2RA, FST, TLR7, MRE11, PPARGC1B, INSR, HTR7, PDCD10, KLF8, PTGDR, YWHAE, PHPT1, CHEK1, NCOA2, RAB2A, ALOX15, LCK,
HSPA5, SPAG5, PRKG2, SLPI, TFAP2E, CXCL2, KIR2DL2, HES6, TFF2, HSPG2, PPM1M, MPO, IGFBP6, GIT1, KATNB1, MIR151A, FPR2, HSF2, BEST1, GPR119, MYCBP2, SERPINE2, TLR1, BECN1, PPARG,
CEACAM5, FCER1A, KIRREL1, FPR3, IDH1, UNC13D, SLCO1B3, ZNF367, MIR125B1, MAP3K1, SAT2, COL4A1, H2AX, BMP6, MYBPH, MIR127, CDCP1, DAXX, FAF1, COPS5, PLSCR1, MIR300, F3, DUSP22, OGT,
RB1CC1, PVR, CDH5, ITGB3, AGAP2, BAD, MGAT3, FUS, PRKRA, ZNF415, SPARC, CNR1, DOK2, GADD45G, TCF3, RECK, CD44, PRL, AHSG, C1QTNF3, ADORA2A, HCK, RTN4, ATM, CDX1,
CCL2, NCOR2, TCF7L2, PRKN, PRKAB1, AIM2, CTNND1, SASS6, MYO6, SIRT6, DDX3X, SYTL5, GPNMB, HEPACAM, RELN, NGFR, TCF21, IL23A, DRAM1, TSC2, JUN, ABCG2, TMOD3, AKR1B1, KIR2DL4,
TNFRSF10A, LRP8, CXCL12, MYCN, CRK, SH3BP5, SV2A, TCTA, GATA4, AURKB, GM2A, ARL5A, INS, C3, GABBR1, GHSR, CCNDBP1, HINT1, ATMIN, MED29, GJB1, GMNN, F13A1, ADIPOR2, SERPINA3,
CXCL8, ITGA2B, GATA1, MDM4, RARA, HNRNPD, CDC25C, MALAT1, TFPI2, MUC5AC, BTC, MIR155, PLAUR, TGFB1, EEF2, HYOU1, HTR2C, COL1A2, ZNF425, ASAH2, PRSS3, CEBPB, SPHK1, CALCA, VPS4A,
PDCD1, MIR100, DHFR, PTGER4, KIR3DL1, ILK, NLRP6, ABI1, PGD, APP, RPL23, CCL11, FGF3, FADD, PRMT3, CDK2, BRIP1, B4GALT1, TERF1, SMAD7, TNFAIP3, BIRC5, GPR18, IL4, ADAR,
LILRB1, RPS6KA4, TREML1, NR1I2, CXCR1, LTA, MIR218-1, NR4A1, MAP4K1, SMAD4, XRCC1, MIR143, ISG15, PHOX2A, CALR, GDF15, TGFA, FHIT, S1PR1, PPARD, CXCL10, HAX1, NHERF1, HTN1, TMPRSS2,
RAPGEF3, GCSAM, LDLR, MIR195, MIR15A, POLK, ABCA1, NR5A1, SCNN1A, NDN, CCNT1, OCLN, ATP4B, HDAC11, DYNLL1, KCNMA1, MIR135B, GPS1, MFN1, KIF14, NOTCH2, HHIP, DGKZ, ITGB2, BIRC2,
CAV3, PDPK1, EDNRB, KDR, NFKBIZ, TGFBI, FGF2, EIF4A1, RPTOR, PTPN13, CCR2, SREBF1, F9, GMEB1, CDK1, SPRY1, EFNA5, FKBP1A, CXCR6, TKFC, NPM3, BAG1, GATA2, PDE4D, NDE1,
CEL, CILP, IL16, GSK3A, HEY1, JAK3, NR1D1, MAPK9, ITGB4, NDRG1, BTK, ABCB5, TRAP1, RASSF1, HNRNPA1, EFNA3, BMPR2, MEF2D, IL1A, AKT1, KISS1, YAP1, JAG1, CDC37, TLR3,
CD200R1, NOG, XRCC5, BMI1, TFAP2A, MIR23B, MIR204, ERN1, ABCA2, CCND2, CD99, SKP1, IRF3, EIF4EBP1, LIPC, RAC3, HLA-A, HP, BRI3, CCND1, FBLN1, TBXA2R, ITGA3, TRPM8, MSTN,
C5, KAT2A, MMP7, NKIRAS2, SS18, PRNP, COL2A1, BCL2L11, PDIA2, OSM, MIR302B, MIR1-1, CYP24A1, MET, DNAJC5, ELANE, GCG, ERCC1, PRKCG, HOXB7, NR3C1, CYP2D6, TICAM2, PRKAA1, GRB2,
SET, CD40, MAPK11, APOBEC3G, KLF9, KPNA7, MIR125B2, IFN1@, IL6, HIF1AN, DLL4, CYSLTR1, SMAD2, UBXN1, BRMS1, CEBPA, HSP90AA1, SNAI1P1, GNA12, ERBB2, APAF1, MIR340, TGFBR1, HOXA4, PDCD4,
PDHA1, SQSTM1, NPTX1, CACNA2D1, APBA1, NECTIN1, SERPINA1, WNT3, ALOX5, PRMT5, CASZ1, LASP1, CEACAM1, HK2, CFD, POMC, ASPM, APOBEC3A

Gene list: inhibits
